protein exit from endoplasmic reticulum (GO:0032527)
Caenorhabditis elegans, WormEnrichr library GO Biological Process AutoRIF

Set type: genes linked to the term through PubMed papers that mention both

Genes (21):
- cav-2 (Caveolin-2)
- unc-6 (Netrin unc-6)
- sec-16A.1 (Protein transport protein sec-16A.1)
- calf-1 (CAlcium channel Localization Factor)
- enu-3.1 (ENhancer of Uncoordination)
- glr-5 (GLutamate Receptor family (AMPA))
- enu-3.6 (ENhancer of Uncoordination)
- glr-2 (Glutamate receptor 2)
- unc-5 (Netrin receptor unc-5)
- uggt-2 (UDP-glucose:Glycoprotein Glucosyltransferase)
- xbp-1 (X-box-binding protein 1)
- rme-2 (EGF-like domain-containing protein)
- kgb-1 (GLH-binding kinase 1)
- mig-14 (Protein wntless homolog)
- unc-2 (Voltage-dependent calcium channel type A subunit alpha-1)
- png-1 (Peptide-N(4)-(N-acetyl-beta-glucosaminyl)asparagine amidase)
- unc-36 (Voltage-dependent calcium channel unc-36)
- tfg-1 (Protein tfg-1)
- unc-101 (AP-1 complex subunit mu-1-I;MHD domain-containing protein)
- glr-1 (Glutamate receptor 1)
- uggt-1 (UDP-Glucose Glycoprotein glucosylTransferase)
